microRNA set: RCL1
Species: Homo sapiens
Database: miEAA, miRTarBase mature

microRNAs (1):
- hsa-miR-16-5p
